Gene set: protein localization to chromosome, centromeric region (GO:0071459)
Species: Caenorhabditis elegans
Database: WormEnrichr library GO Biological Process 2018
Set type: genes annotated to a Gene Ontology biological process

Genes (11):
bub-1 hcp-3 knl-1 knl-3 ndc-80 npp-10 npp-2 npp-5 npp-6 spdl-1 zwl-1
